Organism: Homo sapiens
Source: Enrichr library Rummagene kinases
Set type: gene sets mined from supplementary tables of open-access papers
Resource: https://rummagene.com/

Genes (12):
- MITF (melanocyte inducing transcription factor)
- GNAQ (G protein subunit alpha q)
- MDM2 (MDM2 proto-oncogene)
- IDH2 (isocitrate dehydrogenase (NADP(+)) 2)
- MAP2K2 (mitogen-activated protein kinase kinase 2)
- IDH1 (isocitrate dehydrogenase (NADP(+)) 1)
- MET (MET proto-oncogene, receptor tyrosine kinase)
- GNA11 (G protein subunit alpha 11)
- KRAS (KRas proto-oncogene, GTPase)
- HRAS (HRas proto-oncogene, GTPase)
- MAP2K1 (mitogen-activated protein kinase kinase 1)
- KIT (KIT proto-oncogene, receptor tyrosine kinase)

Gene list: PMC7952552-41598 2021 85319 MOESM1 ESM.docx-1-FGFR3 FGFR3
Study: PMC7952552
